# histone H2AXY142 phosphatase activity

Organism: Mus musculus
Source: Gene Ontology annotations
Aspect: molecular function
Evidence codes: IEA electronic annotation; ISO sequence orthology; ISS sequence or structural similarity

Catalysis of the reaction: histone H2AX tyrosine phosphate (position 142) + H2O = histone H2AX tyrosine (position 142) + phosphate.

Genes annotated directly (3):
- Eya3 (EYA transcriptional coactivator and phosphatase 3): enables, ISS; ISO
- Eya1 (EYA transcriptional coactivator and phosphatase 1): enables, ISS; ISO
- Eya2 (EYA transcriptional coactivator and phosphatase 2): enables, ISS; IEA; ISO

Identifier: GO:0140793
Synonyms: histone H2-Y142 phosphatase activity; histone tyrosine phosphatase activity (H2-Y142 specific)
Parent terms: is a histone phosphatase activity
